Transcription factor: ZNF280C (zinc finger protein 280C)
Species: Homo sapiens
Database: ChEA3 tissue library, adipose
Content: genes co-expressed with the factor in samples of this tissue

Co-expressed genes (300):
TGS1, MRPS30, TAF2, MIB1, UBE4A, CAND1, RIMOC1, IBTK, CCNT1, GATC, MPHOSPH9, ZBTB24, LRRC58, KLHL11, FERRY3, ZKSCAN5, DNAH14, PTCD2, RBM12, ANAPC1, PTPN13, ZRANB3, TBCCD1, SEC23A, SKIC3,
STYX, SELENOI, HLCS, C5orf22, DSEL, ANKRD13C, TNPO3, TNPO1, UTP20, KBTBD6, REST, CENPL, GXYLT2, AASDH, PPAT, PAFAH1B2, USO1, CARNMT1, FKTN, ZNF772, MTPAP, TMEM184C, RLIM, SLC39A9, KIAA1586,
ZNF623, TMTC3, ZYG11B, ZNF286A, ZNF132, ZBTB3, SSR1, G3BP1, MAPK6, SLC35B4, KIAA0586, ZNF543, SPAST, ZZZ3, POLR3B, BZW1P2, CEP76, DNAJC16, TTC27, SLC30A6, ASCC3, PRKD3, VMA21, ZNF81, INIP,
ARFGEF2, DCAF13, SEC31A, UBE3D, USP38, MTRNR2L8, GSTCD, NUP155, TOGARAM1, ZXDB, ROBO1, FSBP, KDM1A, PIGN, PRORP, SRFBP1, FAF2, ENOX1, ZNF184, USP46, HACD3, TP53BP1, LIN54, ZNF616, FBXO28,
MFAP3, COA7, TMEM41B, ZNF669, GALNT4, DHX8, CCNG1, ZNF644, DCTN4, POLH, SFXN1, XPO4, HECTD1, GTF3C4, ZNF260, TEX10, FBXO22, MTAP, PTPDC1, RP11-598P20.3, IARS1, CACUL1, ABCE1, ACAP2, TP53RK,
ATMIN, HEATR1, ZSCAN23, USP32, GNE, FOCAD, SLC30A9, COPB1, HBS1L, RARS1, NOC3L, INTS2, ZNF134, POLR2B, AP4E1, TASOR2, AL356053.1, HEATR6, NBAS, CAPRIN1, QRSL1, ZNF697, YME1L1, S1PR2, PTPRK,
PDE12, TTI1, CHM, HYCC1, XPR1, SMU1, LARS1, DPY19L1, APPBP2, EXOC8, GTPBP8, THG1L, TMX2P1, CCDC138, TRIM37, GUF1, BLTP3B, GFPT1, SLC35F5, DOCK7, SMARCAD1, MTRNR2L6, RP11-613M10.8, USP45, FBXO30,
TRIM32, ZNF124, FRRS1, RAP1GDS1, LZIC, BARD1, MTRNR2L12, TMEM232, SOWAHC, TOR1AIP2, ZNF229, DIP2B, PHF6, PCDHGA1, CYP51A1, SYDE2, CYP20A1, UTP15, ZNF17, AP1G1, DNAJC13, OTULIN, PRKCE, MRPL30, ZNF35,
MTMR4, MIA3, UTP23, ERCC6L2, DUSP10, GMPS, NF2, SLC9A6, NDUFS1, SPRTN, GALK2, UBXN2A, RBBP9, ZNF614, FASTKD2, VANGL1, RADX, TENT5A, MTRNR2L1, CLTC, THAP6, TRIM2, CDC27, NUP35, NCR3LG1,
DNA2, TBC1D19, PKNOX1, DDX20, SMG8, PPP2R3A, FNDC3A, DPY19L3, ATR, FANCB, LEMD3, GEMIN5, MTFR1, MAP1A, RANBP17, WDR12, ZNF565, EIF2AK4, PCDHGB3, ARHGAP12, UTP11, B3GALNT2, RP11-244H3.4, TMEM33, LARP1B,
LNPK, GTF2H3, NUDT19, TRABD2A, UTP25, DHX32, PRMT3, SPTY2D1, OGFOD1, TNKS, PMS2, NAA25, CDK6, FRS2, PALB2, GNAI3, MSH6, ECD, N4BP2, UHMK1, EXOSC3, MED21, GSR, EDEM3, ATP11B,
SIX4, METAP1, ZNF436, UGGT1, NMNAT1, SPIRE1, BNC2, ZMYM1, MKRN2, TOPORS, DIS3, ZNF639, FBXO45, MOCOS, PTCD3, MTMR9, ZDBF2, ZNF45, TMEM39A, PCDH18, FBXO10, SNX30, VTI1A, DDX31, TRPM7
